# hypomyelinating leukodystrophy 14

Organism: Xenopus laevis
Source: Alliance of Genome Resources disease annotations
Evidence codes: IEA electronic annotation

A hypomyelinating leukodystrophy that is characterized by hypotonia, almost complete lack of motor or cognitive skills, and absent language development and that has material basis in homozygous mutation in the UFM1 gene on chromosome 13q13.

Associated genes (2):
- ufm1.L (ubiquitin-fold modifier 1 L homeolog): implicated via orthology, IEA based on UFM1 (Hsa)
- ufm1.S (ubiquitin-fold modifier 1 S homeolog): implicated via orthology, IEA based on UFM1 (Hsa)

Identifier: DOID:0080296
Synonyms: HLD14; UFM1-RELATED CONDITION
Parent terms: is a autosomal recessive disease; is a hypomyelinating leukodystrophy
